# primary pigment cell pigment granule

Organism: Drosophila melanogaster
Source: FlyBase phenotype annotations (phenotypic class, or the anatomical structure affected)

Any pigment granule (FBbt:00004234) that is part of some primary pigment cell (FBbt:00004231).

Genes whose perturbation gives this phenotype (2):
- ca (claret): ca<1> PMID:15289618
- Rab32 (Rab32): Rab32<ltd-1> PMID:15289618

Identifier: FBbt:00004235
Parent terms: is a retinal pigment granule; part of primary pigment cell
